hsa-miR-506-5p
Homo sapiens, ENCORI (starBase), predicted sites supported by Argonaute CLIP-seq

Targets (558):
ABCE1 ABHD17B ABI1 ABI3BP ABL2 AC073508.2 ACADSB ACIN1 ADAM9 ADAMTS4 ADIPOR2 ADNP AGO4 AGPAT5 AKAP6 AL135905.2 ALG11 ANAPC13 ANGPT2 ANKRD1 ANKRD12 ANKRD13C ANKS1A ANXA11 API5
ARAP2 ARGLU1 ARHGAP12 ARHGAP18 ARHGAP29 ARHGEF7 ARID2 ARID4A ARL5B ARL6IP6 ARPP19 ARRDC3 ASPH ATAD1 ATM ATP11B ATP1A1 ATP2B4 ATP6V1A ATP8B2 ATXN1L AVL9 AZIN1 BAALC BAZ1B
BAZ2B BBX BCAT1 BCL7B BIRC6 BKGD BMPR2 BNIP2 BRI3BP BROX C6orf120 CACNA2D1 CANX CAP2 CASZ1 CAV1 CBFB CBLL1 CCDC25 CCDC50 CCDC6 CCDC68 CCNA2 CD2AP CD46
CD55 CD93 CDC42EP3 CDC50B CDH13 CDK16 CDK19 CDK6 CDKN1A CELSR2 CEP97 CFAP97 CFL2 CHORDC1 CHRM3 CLINT1 CNIH1 CNOT6 COL11A1 COL4A6 COPS8 CPD CPSF6 CREBZF CREG1
CRIM1 CRYZL1 CSNK1G3 CTNNA1 CUL5 CYB561 CYBRD1 DBR1 DCAF16 DCLK1 DCP2 DCUN1D5 DDI2 DDX5 DEGS1 DEK DENND11 DEPTOR DHX33 DNAJB14 DOCK10 DOCK4 DOP1A DR1 DTL
DTNA DUS4L-BCAP29 DYNC1LI2 DZIP1 E2F7 EDEM1 EDIL3 EEA1 EFR3A EIF2AK1 EIF2AK2 EIF4A1 EIF4A2 EIF4G2 EIF5AL1 ELAVL1 ELK3 ENAH EPS15 EREG ERRFI1 ETV1 EVI2A EVI5 EZH2
F2R FAF2 FAM168B FAM234B FAM3C FBXO31 FIBP FKBP15 FKTN FNBP1L FTSJ3 FXR1 FYCO1 FZD5 G3BP1 G3BP2 GABRA1 GALNT4 GCNT2 GDA GJC1 GLRB GNAI1 GNS GOLM2
GPATCH2 GPCPD1 GRIK2 GRIN2A HACD3 HCCS HDIP1 HECA HHIP HIC2 HIPK1 HLA-B HLTF HMGB1 HMGN4 HNRNPA1 HNRNPH3 HOXA3 HOXA5 HSPA5 IARS1 IDH1 INO80C INO80D IPO8
IRF2BP2 IRF2BPL ISCU ITGAV ITPRIPL2 JRKL KATNAL1 KCTD3 KHDRBS1 KIF21A KIF2A KIF3A KIF3B KITLG KLF3 KLHL2 KLHL21 KMT2A KMT2C KPNA4 KRAS LAMC1 LAPTM4B LARP4 LCOR
LEPR LGALS8 LIMCH1 LIMS1 LIN7C LMAN1 LMBRD2 LMO3 LMO4 LMTK2 LONRF2 LOX LPGAT1 LPP LRATD1 LRBA LRRC7 LRRFIP1 LYPD1 LYSMD2 MACIR MAN1A2 MAP2 MAPK6 MAPK8
MAPRE1 MAPRE2 MBNL3 MBOAT2 MBP MCC MDFIC MDM2 MED13L MED14 MED4 MEF2A MEST METTL2B MIB1 MIER1 MKLN1 MLF2 MRPS34 MSANTD3 MSMO1 MTAP MTERF4 MTNAP1 MTURN
MTX2 MXD1 MYO1B NAA25 NAA50 NACC2 NAMPT NAP1L1 NBR1 NCEH1 NCOA1 NCOA3 NDFIP2 NFATC2 NID1 NLK NOTCH2 NPTX1 NTRK2 NUDT4 OGA OGT OPN3 ORC2 OTULIN
PAK1 PAK2 PALLD PALM2AKAP2 PAM PAN3 PANK3 PAQR3 PATZ1 PAX9 PDCL PDE1C PDE8A PDIA4 PDK4 PDLIM5 PDP2 PDPK1 PDS5A PDS5B PEAK1 PEBP1 PHACTR2 PHYKPL PIGS
PIK3C2A PITPNB PITX2 PKD2 PKN2 PLAU PLPP6 PLPPR4 PM20D2 PMP22 POC1B-GALNT4 POGK POM121C PPARA PPP1CC PPP1R2 PPP1R3B PPP1R3D PPP2R1B PPP2R2A PPP3CA PPP4R3B PPP6C PPTC7 PRKAA2
PRKD3 PRLR PRNP PRPF8 PRTG PSEN1 PSMB2 PSME4 PTBP2 PTGS2 PTP4A1 PTP4A2 PTPN3 PTPRJ PURB PUS7L QKI RAB1A RAB2A RAB6A RAP2C RBFOX2 RBM26 RCAN2 RHOJ
RIC1 RICTOR RLIM RMP64 RNF10 RNF111 RNF115 RNF144B RNF145 RNF6 RNGTT RORA RPRD1A RPS27L RPS6KA3 RPS6KB1 RRP15 RUFY2 RYBP SAMD4A SAMD8 SBF2 SCAMP5 SDHAF4 SEL1L
SEMA4B SENP5 SEPTIN10 SEPTIN11 SERPINB9 SERTAD3 SETD2 SFT2D2 SFXN1 SGPL1 SGTB SH3D19 SIKE1 SINHCAF SIPA1L2 SKP1 SLC16A1 SLC20A1 SLC25A24 SLC25A36 SLC30A1 SLC30A6 SLC30A9 SLC35B4 SLC39A10
SLC39A14 SLC4A7 SLC71A2 SLC9A6 SMAD9 SMARCAD1 SMARCE1 SMNDC1 SNX13 SOCS5 SORL1 SOS1 SOX12 SPAG9 SPATA2 SPPL2A SREK1IP1 SRSF10 SRSF11 SSR3 STAG2 STAM STARD4 STK35 STXBP1
STXBP5 SUB1 SUCLG1 SUMO3 SYAP1 SYNRG TACC1 TBC1D23 TBC1D9 TBPL1 TBR1 TCEA1 TCF4 TDG TEAD1 TET2 TFPI TFRC THBS1 TIMMDC1 TIMP3 TJP1 TM2D2 TMEM184C TMEM192
TMEM203 TMEM263 TMEM267 TMEM38B TMEM65 TMX4 TNKS TNPO1 TOPBP1 TPP2 TRIM37 TRIO TTC14 TTPAL TUBA1A TULP3 UBA1 UBE2D3 UBE2Q2 UBE2W UBE3A UBE4A UGGT1 UNC80 UQCRB
URI1 USP31 USP38 USP47 UTP14C UTRN UXT VCPIP1 VPS4B WDFY1 WDFY2 WDR72 WDR77 WIPF2 WNK1 XBP1 XIRP2 XPO1 XRCC6 YES1 YWHAB YWHAZ ZBED6 ZBTB18 ZBTB21
ZBTB33 ZBTB34 ZBTB4 ZBTB44 ZBTB5 ZC3H11A ZCCHC3 ZDHHC2 ZFAND5 ZFR ZFX ZFYVE16 ZMPSTE24 ZNF107 ZNF141 ZNF180 ZNF2 ZNF217 ZNF24 ZNF257 ZNF367 ZNF430 ZNF532 ZNF652 ZNF664
ZNF678 ZNF704 ZNF780A ZNF81 ZNF91 ZNRF2 ZSCAN25 ZSWIM6
